Organism: Gallus gallus
Source: Gene Ontology annotations
Aspect: molecular function
Evidence codes: IEA electronic annotation; ISS sequence or structural similarity

Genes annotated directly (1):
- MINPP1 (multiple inositol-polyphosphate phosphatase 1): enables, ISS; IEA

GO term: inositol hexakisphosphate 3-phosphatase activity
Catalysis of the reaction: myo-inositol hexakisphosphate + H2O = D-myo-inositol 1,2,4,5,6-pentakisphosphate + phosphate.
Identifier: GO:0016158
Synonyms: 3-phytase activity; myo-inositol-hexaphosphate 3-phosphohydrolase activity; phytate 3-phosphatase activity
Parent terms: is a inositol hexakisphosphate phosphatase activity
